Organism: Homo sapiens
Source: Harmonizome dataset DrugBank Drug Targets
Set type: drug
Association: protein-drug associations by manual literature curation
Measurement: association by literature curation

Genes (15):
ABCB1, ABCG2, ALB, CYP1A1, CYP1A2, CYP1B1, CYP2B6, CYP2C9, CYP2E1, CYP3A5, CYP4A11, ESR1, SLCO1A2, SLCO1B1, SLCO2B1

Gene list: Estrone
A 17-oxo steroid that is estra-1,3,5(10)-triene substituted by an hydroxy group at position 3 and an oxo group at position 17. (Chemical Entities of Biological Interest Ontology, CHEBI_17263)
Link: http://www.drugbank.ca/drugs/DB00655
